myoblast differentiation (GO:0045445)
Danio rerio, FishEnrichr library GO Biological Process GeneRIF

Set type: genes linked to the term through PubMed papers that mention both

Genes (9):
192346, ddx39ab, isl1a, nfixa, nkx2-5, nkx2.7, pax7a, pax7b, sox6
